Organism: Homo sapiens
Source: Harmonizome dataset HMDB Metabolites of Enzymes
Set type: metabolite
Association: protein-metabolite associations by manual literature curation
Measurement: association by literature curation

Genes (34):
APOA1, APOA4, APOA5, APOB, APOC3, APOE, CD36, CEL, CES1, CETP, CPT1A, CPT1B, CPT2, DGAT1, DGAT2, LIPA, LIPC, LIPE, LIPF, LIPG, LPL, MGLL, MOGAT1, MOGAT2, MOGAT3,
MTTP, P4HB, PLB1, PNLIP, PNLIPRP1, PNLIPRP2, PNPLA3, PNPLA4, SLC27A1

Gene set: TG(16:0/22:6(4Z,7Z,10Z,13Z,16Z,19Z)/20:5(5Z,8Z,11Z,14Z,17Z))
Link: http://www.hmdb.ca/metabolites/HMDB44637
